Organism: Xenopus tropicalis
Source: Gene Ontology annotations
Aspect: biological process
Evidence codes: IBA biological aspect of ancestor; IEA electronic annotation

Genes annotated directly (3):
- pla1a (phospholipase A1 member A): involved in, IBA
- plin1 (perilipin 1): involved in, IBA
- lipi (lipase, member I): acts upstream of or within, IEA | involved in, IBA

Genes annotated directly: acts upstream of or within, IEA (26):
apoc2 cd59 clps jmjd7-pla2g4b lipe LOC100486017 LOC116407702 LOC116407767 oc90 pla2g12a pla2g12b pla2g1b pla2g1bl pla2g2d pla2g2e pla2g4d pla2g4f plcb1 plcb2 plcb3 plcb4 pnlip pnpla1 pnpla2 pnpla3
pnpla4

Further genes annotated to more specific terms (132):
- ugcg (UDP-glucose ceramide glucosyltransferase)
- adhfe1 (alcohol dehydrogenase, iron containing 1)
- acot8 (acyl-CoA thioesterase 8)
- hadhb (hydroxyacyl-CoA dehydrogenase trifunctional multienzyme complex subunit beta)
- gcdh (glutaryl-CoA dehydrogenase)
- eci3 (enoyl-CoA delta isomerase 3)
- neu3.2 (neuraminidase 3 (membrane sialidase) gene 2)
- acoxl (acyl-CoA oxidase like)
- dagla (diacylglycerol lipase, alpha)
- acaa2 (acetyl-CoA acyltransferase 2)
- abhd3 (abhydrolase domain containing 3)
- pla2g4a (phospholipase A2 group IVA)
- acadl (acyl-CoA dehydrogenase long chain)
- bco2 (beta-carotene oxygenase 2)
- LOC394967 (pancreatic lipase)
- pld2 (phospholipase D2)
- gdpd1 (glycerophosphodiester phosphodiesterase domain containing 1)
- cyp46a1 (cytochrome P450 family 46 subfamily A member 1, gene 1)
- ehhadh (enoyl-CoA, hydratase/3-hydroxyacyl CoA dehydrogenase)
- hacl1 (2-hydroxyacyl-CoA lyase 1)
- lipg (lipase, endothelial)
- acat1 (acetyl-CoA acetyltransferase 1)
- MGC147631 (acyl-CoA dehydrogenase (3J649))
- plcg2 (phospholipase C gamma 2)
- lipc (lipase C, hepatic type)
- glb1l (galactosidase beta 1 like)
- acot7 (acyl-CoA thioesterase 7)
- adtrp (androgen-dependent TFPI-regulating protein)
- echs1 (enoyl-CoA hydratase, short chain, 1, mitochondrial)
- asah2 (N-acylsphingosine amidohydrolase (non-lysosomal ceramidase) 2)
- eci2 (enoyl-CoA delta isomerase 2)
- gdpd3 (glycerophosphodiester phosphodiesterase domain containing 3)
- neu4 (neuraminidase 4 (sialidase))
- bco2l (Putative ortholog of beta,beta-carotene 9',10'-dioxygenase (EC 1.14.99.-) (Beta-carotene dioxygenase 2) (B-diox-II), 1 of 1)
- daglb (diacylglycerol lipase, beta)
- bco1 (beta-carotene oxygenase 1)
- lpin3 (lipin 3)
- acox1 (acyl-CoA oxidase 1, palmitoyl)
- gba1 (glucosylceramidase beta 1)
- abcd1 (ATP binding cassette subfamily D member 1)
- gpcpd1 (glycerophosphocholine phosphodiesterase 1)
- neu3 (sialidase 3 (membrane sialidase) gene 1)
- naga (N-acetylgalactosaminidase, alpha-)
- galc (galactosylceramidase)
- decr2 (2,4-dienoyl-CoA reductase 2)
- LOC100495442 (androgen-induced gene 1 protein)
- cpt2 (carnitine palmitoyltransferase 2)
- etfb (electron transfer flavoprotein subunit beta)
- abhd16a (abhydrolase domain containing 16A)
- enpp2 (ectonucleotide pyrophosphatase/phosphodiesterase 2)
- abhd2 (abhydrolase domain containing 2)
- smpd1 (sphingomyelin phosphodiesterase 1)
- phyh (phytanoyl-CoA 2-hydroxylase)
- etfa (electron transfer flavoprotein subunit alpha)
- neu3.3 (neuraminidase 3 (membrane sialidase) gene 3)
- echdc2 (enoyl-CoA hydratase domain containing 2)
- aoah (acyloxyacyl hydrolase)
- sgpl1 (sphingosine-1-phosphate lyase 1)
- abcd4 (ATP binding cassette subfamily D member 4)
- cpt1al (carnitine palmitoyltransferase 1A (liver) like)
- ech1 (enoyl-CoA hydratase 1, peroxisomal)
- angptl3 (angiopoietin like 3)
- hadh (hydroxyacyl-CoA dehydrogenase)
- cyp26c1 (cytochrome P450 family 26 subfamily C member 1)
- pccb (propionyl-CoA carboxylase subunit beta)
- LOC108644461 (ganglioside GM2 activator)
- hsd11b1 (hydroxysteroid (11-beta) dehydrogenase 1)
- pnliprp3 (pancreatic lipase-related protein 3)
- LOC100494440 (putative neutral ceramidase C)
- plcg1 (phospholipase C gamma 1)
- LOC116409696 (ganglioside GM2 activator-like)
- auh (AU RNA binding protein/enoyl-CoA hydratase)
- hsd17b4 (hydroxysteroid (17-beta) dehydrogenase 4)
- hadha (hydroxyacyl-CoA dehydrogenase trifunctional multienzyme complex subunit alpha)
- smpdl3a (sphingomyelin phosphodiesterase acid-like 3A)
- oxct1 (3-oxoacid CoA-transferase 1)
- acad11 (acyl-CoA dehydrogenase family member 11)
- lypla2 (lysophospholipase 2)
- cyp7a1 (cytochrome P450 family 7 subfamily A member 1)
- fitm2 (fat storage-inducing transmembrane protein 2)
- faah (fatty acid amide hydrolase, gene 1)
- cel.2 (carboxyl ester lipase, gene 2)
- LOC100496658 (1-phosphatidylinositol 4,5-bisphosphate phosphodiesterase gamma-1)
- cyp46a1.2 (cytochrome P450 family 46 subfamily A member 1, gene 2)
- gla (galactosidase alpha)
- mmut (methylmalonyl-CoA mutase)
- abhd1 (abhydrolase domain containing 1)
- faah.3 (fatty acid amide hydrolase, gene 3)
- abhd12b (abhydrolase domain containing 12B)
- srd5a3 (steroid 5 alpha-reductase 3)
- lpin1 (lipin 1)
- smpdl3b (sphingomyelin phosphodiesterase acid-like 3B)
- abhd6 (abhydrolase domain containing 6)
- acads (acyl-CoA dehydrogenase short chain)
- smpd4 (sphingomyelin phosphodiesterase 4)
- gba2 (glucosidase, beta (bile acid) 2)
- LOC100487482 (pancreatic triacylglycerol lipase)
- acadvl (acyl-CoA dehydrogenase very long chain)
- decr1 (2,4-dienoyl-CoA reductase 1)
- acox3 (acyl-CoA oxidase 3, pristanoyl)
- faah.2 (fatty acid amide hydrolase, gene 2)
- acox2 (acyl-CoA oxidase 2, branched chain)
- lpin2 (lipin 2)
- gm2a (GM2 ganglioside activator)
- cel (carboxyl ester lipase, gene 1)
- cyp46a1.4 (cytochrome P450 family 46 subfamily A member 1 gene 4)
- pld1 (phospholipase D1)
- hexb (hexosaminidase B (beta polypeptide))
- pnliprp1 (pancreatic lipase-related protein 1)
- LOC100489174 (pancreatic lipase-related protein 2)
- LOC100498621
- pnliprp2 (pancreatic lipase-related protein 2)
- LOC100488279 (pancreatic triacylglycerol lipase)
- cpt1a (carnitine palmitoyltransferase 1A)
- abcd2 (ATP binding cassette subfamily D member 2)
- abhd12 (abhydrolase domain containing 12)
- cyp26a1 (cytochrome P450 family 26 subfamily A member 1)
- cyp46a1.3 (cytochrome P450 family 46 subfamily A member 1, gene 3)
- neu1 (neuraminidase 1 (lysosomal sialidase))
- LOC100486161 (pancreatic triacylglycerol lipase)
- abcd3 (ATP binding cassette subfamily D member 3)
- acer1 (alkaline ceramidase 1)
- cyp46a1.6 (cytochrome P450 family 46 subfamily A member 1 gene 6)
- eci1 (enoyl-CoA delta isomerase 1)
- echdc1 (ethylmalonyl-CoA decarboxylase 1)
- acaa1 (acetyl-CoA acyltransferase 1)
- mest (mesoderm specific transcript)
- acadm (acyl-CoA dehydrogenase medium chain)
- cpt1b (carnitine palmitoyltransferase 1B)
- lpl (lipoprotein lipase)
- acer2 (alkaline ceramidase 2)
- cyp26b1 (cytochrome P450 family 26 subfamily B member 1)

GO term: lipid catabolic process
The chemical reactions and pathways resulting in the breakdown of lipids, compounds soluble in an organic solvent but not, or sparingly, in an aqueous solvent.
Identifier: GO:0016042
Synonyms: lipid breakdown; lipid catabolism; lipid degradation; lipolysis
Parent terms: is a lipid metabolic process; is a catabolic process
Child terms with annotated genes: steroid catabolic process (8); isoprenoid catabolic process (7); fatty acid catabolic process (55); lipopolysaccharide catabolic process (1); phospholipid catabolic process (21); glycolipid catabolic process (16); sphingolipid catabolic process (27); glycerolipid catabolic process (35); fatty acid derivative catabolic process (5)
